Organism: Rattus norvegicus
Source: Rat Genome Database disease ontology annotations
Evidence codes: ISO sequence orthology

Genes annotated directly (1):
- Tbc1d23 (TBC1 domain family, member 23): ISO from OMIM; ISO from ClinVar PMID:25741868

Disease: pontocerebellar hypoplasia type 11
A pontocerebellar hypoplasia characterized by severely delayed psychomotor development with intellectual disability and poor speech, microcephaly, dysmorphic features, and pontocerebellar hypoplasia on brain imaging that has material basis in homozygous or compound heterozygous mutation in the TBC1D23 gene on chromosome 3q12.1-q12.2.
Identifier: DOID:0112324
Synonyms: PCH11
Parent terms: is a autosomal recessive disease; is a pontocerebellar hypoplasia
